Organism: Homo sapiens
Source: Harmonizome dataset GWASdb SNP-Phenotype Associations
Set type: phenotype
Association: gene-phenotype associations by manual GWAS curation
Measurement: genetic association by data aggregation from genome-wide association and other genetic association studies

Genes (66):
FUT2, GC, NBPF3, ALPL, MTHFR, TCN1, CUBN, GABBR2, MMUT, FIGN, NADSYN1, CYP2R1, PKD1L2, BUD13, CYP4F2, CSMD1, MS4A3, FFAR4, PTPRT, ARMC8, GATAD2A, FUT6, LZTR1, PBX4, MICA,
MACROD2, CNTN5, MNAT1, DSCAML1, PROS1, TNFRSF8, CPS1, B3GALNT2, ARK2C, MYO3B, OPCML, TRPM3, HNF4G, MAML3, GMIP, CNEP1R1, CLYBL, DAB1, SCARB1, NKAIN3, CYP4F11, LOC100507144, P3H3, BRAF, SLC6A1,
RBFOX1, KMT2C, ZNF441, ST6GALNAC5, CTSH, MYH11, TMBIM4, SPARCL1, GGH, ABCC8, ADGRG5, SLC44A3, PRMT8, SPRED2, CHIT1, ALDH3B1

Set: abnormality of vitamin metabolism
An anomaly in the metabolism of a vitamin. (Human Phenotype Ontology, HP_0100508)
Link: http://jjwanglab.org/gwasdb/gwasdb2/gwasdb2/go_trait/HP:0100508
